# HELB

Organism: Homo sapiens
Source: miEAA, NPInter mature

microRNAs (4):
hsa-miR-196b-3p, hsa-miR-3121-3p, hsa-miR-377-3p, hsa-miR-581
